PRM2 (Homo sapiens): relations recorded in curated interaction databases

PRM2 interacts with C1QBP (BioGRID) [PMID 33961781]; CHCHD2 (BioGRID) [PMID 33961781]; CRYAA (BioGRID) [PMID 24453475]; DHX57 (BioGRID) [PMID 33961781]; EIF2B1 (BioGRID) [PMID 33961781]; FAF1 (BioGRID) [PMID 33961781]; FIZ1 (BioGRID) [PMID 33961781]; IPO5 (BioGRID) [PMID 33961781]; JUN (BioGRID) [PMID 33961781]; KRTAP10-1 (BioGRID) [PMID 25416956]; KRTAP10-7 (IntAct/BioGRID) [PMID 25416956, 32296183]; KRTAP17-1 (IntAct/BioGRID) [PMID 32296183]; LSM14B (BioGRID) [PMID 33961781]; LTV1 (BioGRID) [PMID 33961781]; LUC7L (BioGRID) [PMID 33961781]; MYC (BioGRID) [PMID 35013218]; NLE1 (BioGRID) [PMID 33961781]; NOB1 (BioGRID) [PMID 33961781]; NRDC (BioGRID) [PMID 33961781]; PHF10 (BioGRID) [PMID 33961781]; PRRC2A (BioGRID) [PMID 33961781]; PSME3 (BioGRID) [PMID 33961781]; PSME3IP1 (BioGRID) [PMID 33961781]; RANBP6 (BioGRID) [PMID 33961781]; RBM23 (BioGRID) [PMID 33961781].
PRM2 interacts with RBM26 (BioGRID) [PMID 33961781]; RBM27 (BioGRID) [PMID 33961781]; RRP12 (BioGRID) [PMID 33961781]; SCAF4 (BioGRID) [PMID 33961781]; SDCBP2 (IntAct/BioGRID) [PMID 32296183]; SEPTIN12 (IntAct) [PMID 25775403]; SMURF1 (BioGRID) [PMID 34662580]; TFAP2C (IntAct) [PMID 24835590]; TSR1 (BioGRID) [PMID 33961781]; UBE2O (BioGRID) [PMID 33961781]; YY1AP1 (BioGRID) [PMID 33961781]; ZFP91 (BioGRID) [PMID 33961781]; ZNF444 (BioGRID) [PMID 33961781]; ZNF496 (BioGRID) [PMID 33961781]; ZNF579 (BioGRID) [PMID 33961781]; ZNF593 (BioGRID) [PMID 33961781]; ZNF638 (BioGRID) [PMID 33961781].